blood group incompatibility
Homo sapiens, Harmonizome dataset DISEASES Text-mining Gene-Disease Association Evidence Scores

Set type: disease
Association: gene-disease associations from automated text-mining of biomedical literature
Measurement: association by text-mining

Genes (34):
RHCE, RHD, ABO, BORA, AFP, CSH1, ACP1, CSH2, ADAR, PSG9, TFPI2, GNB1, EPGN, KCNAB2, EPB42, SLC4A1, NPPC, HLA-DQA1, HLA-DQA2, AMD1, LGALS7, LIG3, PAPPA, NPPA, NPPB,
COL1A2, CD59, PTPN12, PTPRD, FTL, FTH1, MSH6, MME, EPO
